# Kidney - Fibroblasts (cell type enriched in tissue)

Organism: Homo sapiens
Source: Human Protein Atlas

Genes (450):
A2M, AAAS, ABCA6, ABCB9, ABCC9, ACTA2, ADAMTS12, ADAMTSL2, ADAMTSL3, ADAMTSL5, ADD1, ADGRA2, ADGRD1, ADH1B, ADISSP, ADRA1D, ADRA2A, AEBP1, AFF3, AGO1, AKAP5, ALDH1L2, ALX1, AMPH, ANGPTL1,
ANKRD16, ANKRD35, ANO1, ANTXR1, ANTXR2, AOC3, APCDD1, AR, ARHGAP10, ARHGEF17, ARHGEF19, ARHGEF25, ARPIN, ASPN, ASTN2, ATL1, ATRNL1, B3GNT9, B4GALNT1, BACE1, BGN, BHLHE22, BMP4, BRSK1, BSCL2,
C1QTNF2, C1QTNF7, C3orf80, C7, C8orf34, CACNA2D4, CALD1, CASS4, CAV1, CBX1, CCDC102A, CCDC102B, CCDC170, CCDC80, CCL26, CCN1, CCN3, CD302, CDCA7L, CDH11, CDK15, CDO1, CERCAM, CES1, CFD,
CHID1, CHN2, CHST7, CILP, CLEC11A, CLMP, CMTM5, CNN2, CNPY4, CNTN1, COL12A1, COL14A1, COL16A1, COL1A1, COL1A2, COL21A1, COL3A1, COL5A1, COL5A2, COL5A3, COL6A1, COL6A2, COL6A3, COL8A2, COLEC12,
COPS7A, COPZ2, CPE, CPED1, CPQ, CPS1, CRIP1, CRYGN, CSRP1, CST3, CUTA, CXCL12, CYBRD1, CYGB, CYP1B1, CYP2U1, CYP4X1, DAAM2, DACT1, DACT3, DCHS2, DCN, DDAH2, DHFR2, DKK3,
DMC1, DNAI4, DNASE2, DPT, DRD1, DYNC2I2, EBF3, ECM2, EFEMP2, EFS, ELN, EME1, EMILIN1, EPB41L2, EPHA3, EPHB1, ESR1, EXOSC5, EYA4, F10, FAIM2, FAM117A, FAM162B, FAT3, FAXDC2,
FBLN1, FBLN5, FBLN7, FBXO24, FGF10, FILIP1, FILIP1L, FIRRM, FKBP7, FMO2, FMOD, FOXD1, FOXS1, FRZB, FST, FSTL1, FXYD1, FZD1, GABPB2, GARNL3, GASK1A, GATA6, GFRA1, GGT5, GINS2,
GJC2, GLI1, GLI2, GLI3, GLT8D2, GNAZ, GPC3, GREM2, GRIK4, GSTM5, GUCY1A1, GUCY1A2, GXYLT2, GYPE, HACD4, HENMT1, HEPH, HGF, HHAT, HHIP, HHIPL1, HIRIP3, HOXA10, HOXA11, HOXC5,
HOXC6, HOXD11, HRC, HSD11B1, HSD17B6, HSPB6, HTATSF1, HTR2B, IGFBP6, IGFBP7, ING5, IRAG1, ISLR, ITFG2, ITGA11, ITGA7, JAG1, JDP2, JPH2, KAZALD1, KCNAB1, KCNJ8, KCNMB1, KCTD12, KIF7,
KLF12, KLRG2, LAGE3, LAMA2, LAMC3, LDLRAP1, LFNG, LGALS3BP, LGR6, LIX1, LMOD1, LPAR4, LRCOL1, LRP1, LRP3, LRRC17, LTBP1, LTBP2, LTBP3, LTBP4, LUM, MACROH2A2, MAGEF1, MAGEH1, MAMDC2,
MAPRE2, MARVELD1, MATN2, MDGA1, MEIS1, METAP1D, METTL25, MFAP2, MFAP4, MFGE8, MMP2, MMP23B, MNS1, MOXD1, MR1, MRC2, MSRB3, MTUS2, MXRA8, MYH10, MYH11, MYL9, MYLK, NAAA, NAALAD2,
NAALADL2, NAP1L3, NCAM1, NCAPG2, NDC80, NDN, NDRG2, NEGR1, NEXN, NFIA, NFIX, NID2, NME4, NPAS1, NPRL3, NPY1R, NPY5R, NR2F1, NR2F2, NTF3, NUDT1, NYAP1, OLFM2, OLFML1, OLFML3,
OMD, OSR2, PAGR1, PALLD, PAMR1, PAPSS1, PARM1, PBX1, PCDH18, PCDHB10, PCDHB4, PCDHB7, PCLAF, PCNA, PCOLCE, PDE5A, PDGFRA, PDGFRL, PGAP2, PGM5, PID1, PIK3R2, PJA1, PKNOX2, PLA2G4A,
PLEKHH3, PLN, PLPP7, PLS3, PLXDC1, PLXDC2, PLXNA4, PNMA8B, PODN, POGLUT3, PPP1R12B, PPP1R14A, PPP1R3F, PRELP, PRICKLE1, PRIM1, PRIM2, PRIMA1, PRIMPOL, PRKACB, PRKG1, PRMT7, PRRT2, PRRT3, PRTFDC1,
PTGIS, PTN, PXK, PYGM, RADIL, RARRES2, RASL12, RBL1, RBP1, RCBTB2, REX1BD, RFLNA, RGMA, RGS7BP, RINL, RIPOR3, RMDN2, RNASEH2C, RNF20, RSPO3, RTL5, S100A4, SAMD11, SCARA5, SEPTIN6,
SERPINF1, SETMAR, SFRP1, SGCD, SH3PXD2A, SHF, SHLD1, SLC17A7, SLC22A31, SLC24A3, SLC29A3, SLCO1C1, SLIT3, SMARCA2, SMOC2, SNAI2, SNAP47, SNUPN, SORBS2, SOX13, SOX5, SPATA9, SPON1, SRBD1, SSPN,
STMN1, STXBP4, SUPT20HL1, SUSD1, SVEP1, SYNC, SYNPO2, SYT1, TAGLN, TBX18, TCEAL7, TENT5A, THRA, THSD4, TIMP2, TMEM119, TMEM132B, TMEM218, TMEM237, TMEM240, TMEM80, TMEM8B, TNFSF12, TRAIP, TRERF1,
TRIL, TSHZ2, TSPAN6, TTLL1, TWIST2, UBL7, UBTF, UST, VIPR2, VSIR, WNT11, WNT5A, WNT5B, WNT6, XNDC1N, ZC4H2, ZCWPW1, ZFHX4, ZFP92, ZFPM2, ZFTRAF1, ZMAT5, ZNF362, ZNF775, ZNF821
